GO term: pteridine-containing compound metabolic process
Species: Homo sapiens
Database: Gene Ontology annotations
Description: The chemical reactions and pathways involving any compound containing pteridine (pyrazino(2,3-dipyrimidine)), e.g. pteroic acid, xanthopterin and folic acid.
Identifier: GO:0042558
Synonyms: pteridine and derivative metabolic process; pteridine and derivative metabolism; pteridine-containing compound metabolism
Parent terms: is a metabolic process
Child terms with annotated genes: folic acid-containing compound metabolic process (26); pteridine-containing compound biosynthetic process (22); pteridine-containing compound catabolic process (4); tetrahydrobiopterin metabolic process (9); dihydrobiopterin metabolic process (1)
Aspect: biological process
Evidence codes: IEA electronic annotation

Genes annotated directly (3):
- GCH1 (GTP cyclohydrolase 1): involved in, IEA
- MTR (5-methyltetrahydrofolate-homocysteine methyltransferase): involved in, IEA
- QDPR (quinoid dihydropteridine reductase): involved in, IEA

Further genes annotated to more specific terms (30):
- MTHFD2L (methylenetetrahydrofolate dehydrogenase (NADP+ dependent) 2 like)
- DHFR2 (dihydrofolate reductase 2)
- MTHFR (methylenetetrahydrofolate reductase)
- FOLR2 (folate receptor beta)
- MTHFD1L (methylenetetrahydrofolate dehydrogenase (NADP+ dependent) 1 like)
- TYMS (thymidylate synthetase)
- FTCD (formimidoyltransferase cyclodeaminase)
- MTHFD1 (methylenetetrahydrofolate dehydrogenase, cyclohydrolase and formyltetrahydrofolate synthetase 1)
- NOS3 (nitric oxide synthase 3)
- ATIC (5-aminoimidazole-4-carboxamide ribonucleotide formyltransferase/IMP cyclohydrolase)
- MTHFS (methenyltetrahydrofolate synthetase)
- PRKG2 (protein kinase cGMP-dependent 2)
- FPGS (folylpolyglutamate synthase)
- FOLR1 (folate receptor alpha)
- SPR (sepiapterin reductase)
- SLC25A32 (solute carrier family 25 member 32)
- AASDHPPT (aminoadipate-semialdehyde dehydrogenase-phosphopantetheinyl transferase)
- ALDH1L1 (aldehyde dehydrogenase 1 family member L1)
- SLC19A1 (solute carrier family 19 member 1)
- SHMT1 (serine hydroxymethyltransferase 1)
- GGH (gamma-glutamyl hydrolase)
- ALDH1L2 (aldehyde dehydrogenase 1 family member L2)
- SLC46A1 (solute carrier family 46 member 1)
- DHFR (dihydrofolate reductase)
- SHMT2 (serine hydroxymethyltransferase 2)
- PTS (6-pyruvoyltetrahydropterin synthase)
- PCBD1 (pterin-4 alpha-carbinolamine dehydratase 1)
- PCBD2 (pterin-4 alpha-carbinolamine dehydratase 2)
- MTHFD2 (methylenetetrahydrofolate dehydrogenase (NADP+ dependent) 2, methenyltetrahydrofolate cyclohydrolase)
- MTRR (5-methyltetrahydrofolate-homocysteine methyltransferase reductase)
